Relations of Homo sapiens ACTG2 in curated interaction databases, through Pathway Commons

ACTG2 interacts with ACADVL (HPRD) [PMID 16212417]; ACTB (HPRD) [PMID 16212417]; ACTG1 (HPRD) [PMID 16212417]; ACTN4 (HPRD) [PMID 16212417]; ADARB1 (BioGRID) [PMID 32433965]; ALB (HPRD) [PMID 16212417]; ANP32B (HPRD) [PMID 16212417]; ARRB2 (IntAct/BioGRID) [PMID 17620599]; C1QBP (HPRD) [PMID 16212417]; CBL (BioGRID) [PMID 21203488]; CDH1 (HPRD) [PMID 16212417]; CFTR (IntAct) [PMID 31324722]; CHCHD4 (IntAct) [PMID 26387864]; CSAG2 (IntAct) [PMID 32761762]; CSAG3 (IntAct) [PMID 32761762]; CTNNA1 (HPRD) [PMID 16212417]; CTNNB1 (HPRD) [PMID 16212417]; EMD (BioGRID) [PMID 12670476]; ERBB3 (BioGRID) [PMID 24189400]; ERRFI1 (BioGRID) [PMID 24189400]; FAF2 (IntAct/BioGRID) [PMID 22119785]; FANCD2 (BioGRID) [PMID 31180492]; FOXRED2 (IntAct/BioGRID) [PMID 22119785]; GCG (BioGRID) [PMID 30713523]; GRB2 (IntAct) [PMID 12577067].
ACTG2 interacts with HEXIM1 (BioGRID) [PMID 29845934]; HSP90AA1 (HPRD) [PMID 16212417]; HSPA1A (HPRD) [PMID 16212417]; HSPA1B (HPRD) [PMID 16212417]; HSPA5 (HPRD) [PMID 16212417]; HSPA9 (HPRD) [PMID 16212417]; HSPD1 (HPRD) [PMID 16212417]; IGSF8 (BioGRID) [PMID 33961781]; KAT5 (BioGRID) [PMID 20946988]; KCNMA1 (BioGRID) [PMID 15703204]; KRT1 (HPRD) [PMID 16212417]; KRT18 (HPRD) [PMID 16212417]; KRT8 (HPRD) [PMID 16212417]; KRT9 (HPRD) [PMID 16212417]; LARP7 (BioGRID) [PMID 29845934]; LMNA (HPRD) [PMID 16212417]; LRRK2 (BioGRID) [PMID 20876399]; MCM2 (BioGRID) [PMID 25963833]; MEPCE (BioGRID) [PMID 29845934]; MLH1 (IntAct/BioGRID) [PMID 20706999]; NEB (BioGRID) [PMID 25110572]; NEK4 (IntAct/BioGRID) [PMID 25798074]; NIPSNAP2 (HPRD) [PMID 16212417]; NOP56 (BioGRID) [PMID 12777385]; OCRL (IntAct) [PMID 25107275].
ACTG2 interacts with PINK1 (BioGRID) [PMID 31300519]; PIPOX (HPRD) [PMID 16212417]; POLR2E (HPRD) [PMID 16212417]; SET (HPRD) [PMID 16212417]; SHBG (BIND/BioGRID/HPRD) [PMID 15862967]; STXBP5L (BioGRID) [PMID 25002582]; TFG (HPRD) [PMID 16212417]; TGM2 (HPRD) [PMID 16212417]; TRIM6 (BioGRID) [PMID 31992359]; TRIM67 (BioGRID) [PMID 36215168]; UBL4A (BioGRID) [PMID 23246001]; XRCC5 (HPRD) [PMID 16212417].
ACTG2 is in a complex with ACTA2 (CORUM) [PMID 12777385]; BRIX1 (CORUM) [PMID 12777385]; DDX21 (CORUM) [PMID 12777385]; DHX9 (CORUM) [PMID 12777385]; EBNA1BP2 (CORUM) [PMID 12777385]; EEF1A1 (CORUM) [PMID 12777385]; EEF2 (CORUM) [PMID 12777385]; FBL (CORUM) [PMID 12777385]; GNL3 (CORUM) [PMID 12777385]; H1-10 (CORUM) [PMID 12777385]; H1-3 (CORUM) [PMID 12777385]; H2BC14 (CORUM) [PMID 12777385]; HNRNPA1 (CORUM) [PMID 12777385]; HNRNPM (CORUM) [PMID 12777385]; HNRNPU (CORUM) [PMID 12777385]; IGF2BP1 (CORUM) [PMID 12777385]; ILF2 (CORUM) [PMID 12777385]; ILF3 (CORUM) [PMID 12777385]; LUC7L2 (CORUM) [PMID 12777385]; LYAR (CORUM) [PMID 12777385]; MYBBP1A (CORUM) [PMID 12777385]; NAP1L1 (CORUM) [PMID 12777385]; NCL (CORUM) [PMID 12777385]; NOLC1 (CORUM) [PMID 12777385]; NOP56 (CORUM) [PMID 12777385].
ACTG2 is in a complex with NOP58 (CORUM) [PMID 12777385]; NPM1 (CORUM) [PMID 12777385]; PWP1 (CORUM) [PMID 12777385]; RBM28 (CORUM) [PMID 12777385]; RPL10 (CORUM) [PMID 12777385]; RPL10A (CORUM) [PMID 12777385]; RPL11 (CORUM) [PMID 12777385]; RPL12 (CORUM) [PMID 12777385]; RPL13 (CORUM) [PMID 12777385]; RPL13A (CORUM) [PMID 12777385]; RPL14 (CORUM) [PMID 12777385]; RPL15 (CORUM) [PMID 12777385]; RPL17 (CORUM) [PMID 12777385]; RPL18 (CORUM) [PMID 12777385]; RPL18A (CORUM) [PMID 12777385]; RPL19 (CORUM) [PMID 12777385]; RPL21 (CORUM) [PMID 12777385]; RPL22 (CORUM) [PMID 12777385]; RPL23 (CORUM) [PMID 12777385]; RPL23A (CORUM) [PMID 12777385]; RPL24 (CORUM) [PMID 12777385]; RPL26 (CORUM) [PMID 12777385]; RPL27 (CORUM) [PMID 12777385]; RPL27A (CORUM) [PMID 12777385]; RPL28 (CORUM) [PMID 12777385].
ACTG2 is in a complex with RPL29 (CORUM) [PMID 12777385]; RPL3 (CORUM) [PMID 12777385]; RPL30 (CORUM) [PMID 12777385]; RPL31 (CORUM) [PMID 12777385]; RPL32 (CORUM) [PMID 12777385]; RPL35 (CORUM) [PMID 12777385]; RPL35A (CORUM) [PMID 12777385]; RPL36 (CORUM) [PMID 12777385]; RPL36A (CORUM) [PMID 12777385]; RPL37A (CORUM) [PMID 12777385]; RPL39 (CORUM) [PMID 12777385]; RPL4 (CORUM) [PMID 12777385]; RPL5 (CORUM) [PMID 12777385]; RPL6 (CORUM) [PMID 12777385]; RPL7 (CORUM) [PMID 12777385]; RPL7A (CORUM) [PMID 12777385]; RPL8 (CORUM) [PMID 12777385]; RPL9 (CORUM) [PMID 12777385]; RPL9P7 (CORUM) [PMID 12777385]; RPL9P8 (CORUM) [PMID 12777385]; RPLP0 (CORUM) [PMID 12777385]; RPLP1 (CORUM) [PMID 12777385]; RPLP2 (CORUM) [PMID 12777385]; RPS11 (CORUM) [PMID 12777385]; RPS12 (CORUM) [PMID 12777385].
ACTG2 is in a complex with RPS13 (CORUM) [PMID 12777385]; RPS14 (CORUM) [PMID 12777385]; RPS15 (CORUM) [PMID 12777385]; RPS15A (CORUM) [PMID 12777385]; RPS16 (CORUM) [PMID 12777385]; RPS17 (CORUM) [PMID 12777385]; RPS18 (CORUM) [PMID 12777385]; RPS2 (CORUM) [PMID 12777385]; RPS23 (CORUM) [PMID 12777385]; RPS24 (CORUM) [PMID 12777385]; RPS29 (CORUM) [PMID 12777385]; RPS3A (CORUM) [PMID 12777385]; RPS6 (CORUM) [PMID 12777385]; RPS7 (CORUM) [PMID 12777385]; RPS8 (CORUM) [PMID 12777385]; RPS9 (CORUM) [PMID 12777385]; RSL1D1 (CORUM) [PMID 12777385]; SCYL2 (CORUM) [PMID 12777385]; SLC25A5 (CORUM) [PMID 12777385]; SNU13 (CORUM) [PMID 12777385]; SRP14 (CORUM) [PMID 12777385]; SRPK1 (CORUM) [PMID 12777385]; TCOF1 (CORUM) [PMID 12777385]; TOP1 (CORUM) [PMID 12777385]; TUBA1A (CORUM) [PMID 12777385].
ACTG2 is in a complex with TUBB1 (CORUM) [PMID 12777385]; TUFM (CORUM) [PMID 12777385]; U2AF1 (CORUM) [PMID 12777385]; U2AF2 (CORUM) [PMID 12777385]; YBX1 (CORUM) [PMID 12777385].